# pentose biosynthetic process (GO:0019322)

Organism: Homo sapiens
Source: miEAA, GO Annotations indirect mature

microRNAs (26):
hsa-miR-1-3p hsa-miR-1302 hsa-miR-206 hsa-miR-2467-3p hsa-miR-26b-5p hsa-miR-335-5p hsa-miR-3678-3p hsa-miR-4283 hsa-miR-4298 hsa-miR-4648 hsa-miR-4685-5p hsa-miR-504-3p hsa-miR-541-3p hsa-miR-571 hsa-miR-654-5p hsa-miR-6769a-5p hsa-miR-6769b-5p hsa-miR-6798-5p hsa-miR-6805-5p hsa-miR-6837-5p hsa-miR-6846-5p hsa-miR-6848-5p hsa-miR-7113-5p hsa-miR-8089 hsa-miR-92a-2-5p
hsa-miR-92b-3p
